microRNA set: PRDM1
Species: Homo sapiens
Database: miEAA, NPInter mature

microRNAs (57):
- hsa-miR-106a-3p
- hsa-miR-1182
- hsa-miR-1193
- hsa-miR-1208
- hsa-miR-122-3p
- hsa-miR-1224-3p
- hsa-miR-1253
- hsa-miR-1264
- hsa-miR-1267
- hsa-miR-1294
- hsa-miR-130a-3p
- hsa-miR-1323
- hsa-miR-141-3p
- hsa-miR-181a-3p
- hsa-miR-181b-5p
- hsa-miR-181c-3p
- hsa-miR-181d-5p
- hsa-miR-1827
- hsa-miR-198
- hsa-miR-200b-3p
- hsa-miR-200c-3p
- hsa-miR-23a-3p
- hsa-miR-23b-3p
- hsa-miR-23c
- hsa-miR-3125
- hsa-miR-3134
- hsa-miR-3153
- hsa-miR-3163
- hsa-miR-365a-3p
- hsa-miR-365b-3p
- hsa-miR-374a-3p
- hsa-miR-378a-3p
- hsa-miR-4255
- hsa-miR-4262
- hsa-miR-4265
- hsa-miR-429
- hsa-miR-4296
- hsa-miR-4311
- hsa-miR-432-3p
- hsa-miR-4322
- hsa-miR-4458
- hsa-miR-4500
- hsa-miR-450b-3p
- hsa-miR-543
- hsa-miR-544b
- hsa-miR-587
- hsa-miR-600
- hsa-miR-603
- hsa-miR-641
- hsa-miR-653-5p
- hsa-miR-874-3p
- hsa-miR-877-3p
- hsa-miR-885-3p
- hsa-miR-888-3p
- hsa-miR-9-5p
- hsa-miR-938
- hsa-miR-98-5p
